Organism: Drosophila melanogaster
Source: FlyBase gene groups

Ste24 metalloendopeptidases (STE24) (3):
- ste24a (prenyl protease type I)
- ste24b (ste24b prenyl protease type I)
- ste24c (ste24c prenyl protease type I)

M48 non-peptidase homologs (M48-NPH) (1):
CG7573

Gene group: Peptidase family m48 (M48)
Identifier: FBgg0001526
Child terms with annotated genes: Ste24 metalloendopeptidases (STE24) (3); M48 non-peptidase homologs (M48-NPH) (1)
